# dystonia 27

Organism: Rattus norvegicus
Source: Alliance of Genome Resources disease annotations
Evidence codes: IEA electronic annotation

A segmental dystonia characterized by autosomal recessive inheritance of segmental isolated dystonia mainly affecting the craniocervical region and upper limbs with onset in the first 2 decades of life that has material basis in autosomal recessive inheritance of compound heterozygous mutation in the collagen type VI alpha-3 gene on chromosome 2q37.

Associated genes (1):
- Col6a3 (collagen type VI alpha 3 chain): implicated via orthology, IEA based on COL6A3 (Hsa)

Identifier: DOID:0090050
Synonyms: AUTOSOMAL RECESSIVE DISTAL HEREDITARY MOTOR NEUROPATHY; DYT27
Parent terms: is a autosomal recessive disease; is a segmental dystonia; is a Collagen VI-related Myopathy
